Charcot-Marie-Tooth disease axonal type 2Q
Rattus norvegicus, Alliance of Genome Resources disease annotations

A Charcot-Marie-Tooth disease type 2 that has material basis in a heterozygous loss-of-function mutation in the DHTKD1 gene on chromosome 10p14.

Identifier: DOID:0110170
Synonyms: autosomal dominant Charcot-Marie-Tooth disease type 2Q; axonal Charcot-Marie-Tooth disease, autosomal dominant, type 2Q; Charcot-Marie-Tooth neuropathy, type 2Q; CMT2Q
Parent terms: is a Charcot-Marie-Tooth disease type 2; is a autosomal dominant disease
Evidence codes: IEA electronic annotation

Associated genes (1):
- Dhtkd1 (dehydrogenase E1 and transketolase domain containing 1): implicated via orthology, IEA based on DHTKD1 (Hsa), Dhtkd1 (Mmu), Oadh (Dme)
